Organism: Dictyostelium discoideum
Source: Gene Ontology annotations
Aspect: molecular function
Evidence codes: IBA biological aspect of ancestor; IDA direct assay; IEA electronic annotation; ISS sequence or structural similarity

Genes annotated directly (9):
- DDB_G0274833 (hypothetical protein): contributes to, IBA
- DDB_G0283567 (hypothetical protein): contributes to, ISS
- DDB_G0288007 (hypothetical protein): enables, IEA; IBA
- DDB_G0291948 (hypothetical protein): contributes to, ISS
- DDB_G0292160 (hypothetical protein): contributes to, IBA
- hspc300 (component of SCAR regulatory complex): enables, IDA PMID:21701600
- mapbpip (hypothetical protein): enables, IEA
- ragC (Ras-related GTP-binding protein): enables, IEA
- scrA (hypothetical protein): enables, IDA PMID:20493808

Genes annotated directly: enables, IBA (17):
sgtA anapc1 dwwA DDB_G0270206 adcC psmG1 DDB_G0287633 DDB_G0285767 DG1040 psmG2 adcA DDB_G0280367 DDB_G0277077 atg17 DDB_G0290921 adcF adcB

Further genes annotated to more specific terms (171):
abiA abpA adrm1-1 adrm1-2 anapc3 anapc6 anapc7 anapc8 ap1g1 ap1s1 ap1s2 ap2a1-1 ap2a1-2 ap2s1 ap4e1 aph1 apm1 apm2 apm3 apm4 arcE arpA atg18 atg6A atg6B
cog3 commd1 cut5 DDB_G0267590 DDB_G0267642 DDB_G0268126 DDB_G0268158 DDB_G0268244 DDB_G0268452 DDB_G0268536 DDB_G0269406 DDB_G0269942 DDB_G0270150 DDB_G0270170 DDB_G0270640 DDB_G0272054 DDB_G0272911 DDB_G0272933 DDB_G0274405 DDB_G0275731 DDB_G0275737 DDB_G0275765 DDB_G0276225 DDB_G0276529 DDB_G0276567
DDB_G0276779 DDB_G0277075 DDB_G0277375 DDB_G0277419 DDB_G0278327 DDB_G0278671 DDB_G0278773 DDB_G0279155 DDB_G0279173 DDB_G0279265 DDB_G0279731 DDB_G0280895 DDB_G0281021 DDB_G0281429 DDB_G0282057 DDB_G0282233 DDB_G0282409 DDB_G0283011 DDB_G0283749 DDB_G0283831 DDB_G0283859 DDB_G0284153 DDB_G0284201 DDB_G0285365 DDB_G0285401
DDB_G0286365 DDB_G0286539 DDB_G0286811 DDB_G0287069 DDB_G0287325 DDB_G0287675 DDB_G0287727 DDB_G0287745 DDB_G0288137 DDB_G0288241 DDB_G0288355 DDB_G0288989 DDB_G0289065 DDB_G0289545 DDB_G0289547 DDB_G0289941 DDB_G0290393 DDB_G0290425 DDB_G0290985 DDB_G0291003 DDB_G0291013 DDB_G0291131 DDB_G0291908 DDB_G0291984 DDB_G0292056
DDB_G0292302 DDB_G0292780 DDB_G0293712 DDB_G0293800 DDB_G0304683 dynB enlA ercc8 fam40 fimA fimD frpA gpaB gpbA hatA hatB hatC hbx5-1 hbx5-2 hipA ints4 ints6 mad1 mnat1 orcD
p2xA pex14 pex3 pex5 pfdn2 pfdn3 ponA prpf31 rab8A racE rad17 rad50 raptor sec1 sec20 snpA snpC strn sun1 sybA sybB syn10 syn16A syn16B syn1A
syn1B syn5 syn7A syn7B syn8B tipD ugt1 vamp7A vamp7B vps11 vps18 vps29 vps35 vps41 vps8 vti1A vti1B wdr45l wdr5 wimA ykt6

GO term: molecular adaptor activity
The binding activity of a molecule that brings together two or more molecules through a selective, non-covalent, often stoichiometric interaction, permitting those molecules to function in a coordinated way.
Identifier: GO:0060090
Synonyms: binding, bridging
Parent terms: is a molecular_function
Child terms with annotated genes: protein-macromolecule adaptor activity (169); membrane-membrane adaptor activity (3)
